GO term: mannose metabolic process
Species: Escherichia coli K-12
Database: Gene Ontology annotations
Description: The chemical reactions and pathways involving mannose, the aldohexose manno-hexose, the C-2 epimer of glucose. The D-(+)-form is widely distributed in mannans and hemicelluloses and is of major importance in the core oligosaccharide of N-linked oligosaccharides of glycoproteins.
Identifier: GO:0006013
Synonyms: mannose metabolism
Parent terms: is a hexose metabolic process
Child terms with annotated genes: mannose catabolic process (1)
Aspect: biological process
Evidence codes: IEA electronic annotation

Genes annotated directly (1):
- mngB (alpha-mannosidase): involved in, IEA

Further genes annotated to more specific terms (1):
- manA (mannose-6-phosphate isomerase)
